Autosomal dominant Charcot-Marie-Tooth disease type 2N ORPHA:228174
Homo sapiens, Enrichr library Orphanet Augmented 2021

Set type: genes associated with a disease
Resource: http://www.orphadata.org/

Genes (101):
XPO5, NOLC1, CHAC1, EPRS1, USP5, TRAP1, HYOU1, CCT3, TUBB, TEDC2, RAC3, FKBP4, ALDH18A1, SF3B3, IMMT, EIF3B, GART, CCT7, TSR1, HSPD1, PPIL1, IARS1, NT5DC2, LONP1, ACACA,
CAPRIN1, HSP90AB1, ANKRD13B, B9D1, LARS1, SCD, B4GAT1, NOMO1, MARS1, IPO5, SAE1, YWHAE, PSAT1, IMPDH2, PSMD3, TUBG1, SND1, UBFD1, SHMT2, POLD2, AHCY, UBQLN4, PRMT5, HSPA9, UCK2,
PRPF19, VARS1, DHCR7, PES1, STIP1, STT3A, GCSH, FASN, TUBA1B, CANX, GANAB, FARSA, EIF3C, XPOT, SLC7A1, YARS1, EIF4G1, PAICS, B4GALT2, GOT1, DNAAF5, DHCR24, IPO9, LARP1, GCN1,
LARS2, TARS1, NUP188, PACSIN3, MTHFD1L, CSE1L, AARS1, ASNS, LMNB2, EARS2, SLC39A14, GOT2, CKAP5, DDB1, ATIC, SARS1, ACLY, PYCR1, ABCF2, PPP5C, NOC2L, GARS1, HDLBP, SSRP1, PHGDH,
LRPPRC
